microRNA set: regulation of ER to Golgi vesicle-mediated transport (GO:0060628)
Species: Mus musculus
Database: miEAA, GO Annotations indirect mature

microRNAs (18):
mmu-miR-3087-3p mmu-miR-129-5p mmu-miR-5129-5p mmu-miR-362-5p mmu-miR-883a-5p mmu-miR-455-3p mmu-miR-136-5p mmu-miR-883b-3p mmu-miR-3064-5p mmu-miR-669n mmu-miR-491-5p mmu-miR-883a-3p mmu-miR-34a-5p mmu-miR-328-3p mmu-miR-205-5p mmu-miR-3470a mmu-miR-3473c mmu-miR-3085-3p
